SOS1 (Homo sapiens): relations recorded in curated interaction databases

SOS1 interacts with ABI1 (IntAct/BioGRID/HPRD) [PMID 10499589, 35831314]; ABI3 (HPRD) [PMID 11956071]; ABL1 (BioGRID) [PMID 8112292]; ANXA2 (BioGRID) [PMID 7510700]; APPL2 (IntAct) [PMID 24879834]; ATP6V1E1 (HPRD) [PMID 11560919]; BCAR1 (BioGRID/HPRD) [PMID 11071869, 35831314]; BCR (BioGRID) [PMID 7529874, 8112292]; BIN1 (IntAct/BioGRID/HPRD) [PMID 9182529, 32203420]; BLNK (HPRD) [PMID 9697839, 11071869]; BRD8 (BioGRID) [PMID 31753913]; C3orf18 (BioGRID) [PMID 33961781]; CAPZB (BioGRID) [PMID 35271311]; CAV1 (HPRD) [PMID 15976327]; CBL (BioGRID) [PMID 10025673, 35831314]; CD19 (HPRD) [PMID 10706702]; CD2AP (IntAct/BioGRID/HPRD) [PMID 14679214, 32203420]; CETN3 (BioGRID) [PMID 35271311]; COPS3 (IntAct/BioGRID) [PMID 30631038]; COPS7A (BioGRID) [PMID 30631038]; CRK (IntAct/BioGRID/HPRD) [PMID 8810325, 8943292, 11071869, 17474147, 19380743, 25241761 and 3 more]; CRKL (IntAct/BioGRID/HPRD) [PMID 8943292, 9162067, 23397142, 26496610, 32203420, 33961781]; CSF1R (BioGRID/HPRD) [PMID 7520523, 10025673]; EFNA4 (BioGRID) [PMID 33961781]; EGFR (IntAct/DIP/BioGRID/HPRD) [PMID 7510700, 8621459, 9447973, 10675333, 12577067, 18271526 and 10 more].
SOS1 interacts with EPS15L1 (BioGRID) [PMID 32203420]; EPS8 (IntAct/BioGRID/HPRD) [PMID 10499589, 14565974, 16520382, 27629044, 35831314]; EPS8L1 (BioGRID/HPRD) [PMID 14565974, 35831314]; EPS8L2 (BioGRID) [PMID 14565974, 35831314]; ERBB2 (HPRD) [PMID 11173924]; ERBB3 (HPRD) [PMID 11173924]; ESR1 (HPRD) [PMID 15173068]; FGFR1 (IntAct/BioGRID/HPRD) [PMID 9480847, 25241761]; FRS2 (BioGRID/HPRD) [PMID 9182757, 9797459, 10783152, 11997436, 16893902]; FYN (IntAct/BioGRID/HPRD) [PMID 9856337, 17474147]; GAB1 (BIND/IntAct/BioGRID/HPRD) [PMID 11707404, 23397142]; GRAP (BioGRID/HPRD) [PMID 8647802, 8995379]; GRB2 (BIND/IntAct/BioGRID/HPRD) [PMID 7510700, 7514169, 7516467, 7527391, 7559490, 7628388 and 64 more]; H1-5 (IntAct/BioGRID) [PMID 30021884]; HCK (IntAct/BioGRID/HPRD) [PMID 12029088, 17141806, 23397142]; HDLBP (IntAct/BioGRID) [PMID 20936779]; HRAS (BIND/IntAct/DIP/BioGRID/HPRD) [PMID 9447984, 9690470, 11560935, 12628188, 15507210, 17084389 and 5 more]; IFIT5 (BioGRID) [PMID 35831314]; ITSN1 (IntAct/BioGRID/HPRD) [PMID 10716926, 15824104, 18539136, 20936779, 32203420, 35914814]; ITSN2 (IntAct/BioGRID) [PMID 20936779, 22558309]; KRAS (BioGRID) [PMID 34407391]; LAT (BioGRID) [PMID 16906159]; LAT2 (HPRD) [PMID 12486104]; LCK (BioGRID) [PMID 16274251]; LRRK1 (BioGRID) [PMID 20697350].
SOS1 interacts with MAPK1 (HPRD) [PMID 8816480]; MAPK3 (BioGRID) [PMID 8621459]; MET (BioGRID) [PMID 9660480]; MUC1 (BioGRID/HPRD) [PMID 7664271, 11278868]; NCK1 (BIND/IntAct/BioGRID/HPRD) [PMID 7862111, 8810325, 10026169, 10206341, 17474147, 32203420 and 1 more]; NCK2 (BioGRID/HPRD) [PMID 10026169]; NEB (IntAct) [PMID 12482578]; NF2 (BioGRID) [PMID 10675333]; NME2 (BioGRID) [PMID 32203420]; NOSTRIN (IntAct) [PMID 22751148]; NRAS (BioGRID) [PMID 34407391]; NTRK1 (BioGRID) [PMID 25921289]; NUDCD2 (BioGRID) [PMID 32665550]; PACSIN1 (IntAct/HPRD) [PMID 11352907, 31413325]; PACSIN3 (IntAct/HPRD) [PMID 14679214]; PIK3R1 (IntAct/BioGRID/HPRD) [PMID 11071869, 17474147, 25241761, 35831314]; PIK3R2 (HPRD) [PMID 9651378]; PLCG1 (IntAct/BioGRID/HPRD) [PMID 9020117, 10913276, 10940929, 17474147, 35831314]; POP1 (HPRD) [PMID 14565974]; PRKCD (BioGRID) [PMID 35831314]; PSMD14 (BioGRID) [PMID 30745168]; PTK2 (IntAct) [PMID 20473329]; PTPN11 (IntAct/BioGRID/HPRD) [PMID 9344843, 9632781, 16371368, 20473329]; PTPN6 (BioGRID/HPRD) [PMID 8632004]; RAC1 (BioGRID) [PMID 27629044].
SOS1 interacts with RANBP9 (HPRD) [PMID 12147692]; RET (IntAct) [PMID 19914172]; RIT2 (BioGRID/HPRD) [PMID 12099688]; RRAS (HPRD) [PMID 11560935]; SH3BP5 (IntAct/BioGRID) [PMID 17043677, 31413325]; SH3KBP1 (BioGRID/HPRD) [PMID 11071869, 35831314]; SH3PXD2A (IntAct) [PMID 19464300]; SHC1 (IntAct/BioGRID/HPRD) [PMID 7520523, 7559490, 7760801, 8021500, 8235613, 8490966 and 16 more]; SIRPA (BioGRID) [PMID 19299420]; SNX18 (IntAct/HPRD) [PMID 14679214]; SNX9 (IntAct/HPRD) [PMID 14679214]; SORBS1 (BioGRID) [PMID 17548467]; SPTAN1 (IntAct/BioGRID) [PMID 20936779]; SRC (IntAct) [PMID 17474147]; SRRM1 (BioGRID) [PMID 16159877]; TNFRSF1A (BioGRID) [PMID 10359574, 19289468]; TNIK (BioGRID) [PMID 17043677]; TRIM67 (BioGRID) [PMID 36215168]; TXNDC5 (IntAct/BioGRID) [PMID 32203420]; UBASH3A (IntAct/BioGRID) [PMID 32296183]; ZAP70 (HPRD) [PMID 7629168].
SOS1 is in a complex with ABI1 (CORUM) [PMID 14565974]; BCAR1 (CORUM) [PMID 11071869]; CBL (CORUM) [PMID 11071869]; CRK (CORUM) [PMID 11071869]; EPS8 (CORUM) [PMID 14565974]; EPS8L1 (CORUM) [PMID 14565974]; EPS8L2 (CORUM) [PMID 14565974]; EPS8L3 (CORUM) [PMID 14565974]; GRB2 (CORUM) [PMID 8112292, 9489702, 9716598, 11071869, 11377828, 11777939 and 6 more]; HRAS (IntAct) [PMID 9690470, 12628188, 14681455, 15507210, 15689573, 24550516 and 1 more]; LAT (CORUM) [PMID 9489702, 15696170]; LCP2 (CORUM) [PMID 15696170]; PIK3R1 (CORUM) [PMID 9489702, 11071869]; PLCG1 (CORUM) [PMID 9489702, 15696170]; SH3KBP1 (CORUM) [PMID 11071869].